Organism: Caenorhabditis elegans
Source: Alliance of Genome Resources disease annotations
Evidence codes: IEA electronic annotation

Associated genes (3):
- cdk-5 (Cyclin-dependent-like kinase 5): implicated via orthology, IEA based on Cdk5 (Rno)
- cdka-1 (Cyclin-dependent kinase 5 activator 1): marker via orthology, IEA based on Cdk5r1 (Rno)
- lgc-37 (Ligand-Gated ion Channel): implicated via orthology, IEA based on Gabrg1 (Mmu)

Disease: trigeminal neuralgia
A syndrome characterized by recurrent episodes of excruciating pain lasting several seconds or longer in the sensory distribution of the TRIGEMINAL NERVE. Pain may be initiated by stimulation of trigger points on the face, lips, or gums or by movement of facial muscles or chewing. Associated conditions include MULTIPLE SCLEROSIS, vascular anomalies, ANEURYSMS, and neoplasms. (Adams et al., Principles of Neurology, 6th ed, p187)
Identifier: DOID:12098
Synonyms: epileptiform neuralgia; epileptiform neuralgias; Fothergill disease; Idiopathic Trigeminal Neuralgia; idiopathic trigeminal neuralgias; Secondary Trigeminal Neuralgia
Parent terms: is a syndrome; is a trigeminal nerve disease
